# mitochondrial small ribosomal subunit (GO:0005763)

Organism: Mus musculus
Source: miEAA, GO Annotations indirect mature

microRNAs (13):
- mmu-miR-3098-3p
- mmu-miR-3102-3p
- mmu-miR-329-3p
- mmu-miR-362-3p
- mmu-miR-466f-3p
- mmu-miR-466i-3p
- mmu-miR-466m-3p
- mmu-miR-466o-3p
- mmu-miR-466q
- mmu-miR-546
- mmu-miR-683
- mmu-miR-709
- mmu-miR-883a-5p
